Organism: Arabidopsis thaliana
Source: Gene Ontology annotations
Aspect: molecular function
Evidence codes: IBA biological aspect of ancestor; IEA electronic annotation

Genes annotated directly (1):
- AT3G54470 (uridine 5'-monophosphate synthase / UMP synthase (PYRE-F) (UMPS)): enables, IEA; IBA

GO term: orotate phosphoribosyltransferase activity
Catalysis of the reaction: orotidine 5'-phosphate + diphosphate = orotate + 5-phospho-alpha-D-ribose 1-diphosphate.
Identifier: GO:0004588
Parent terms: is a pentosyltransferase activity
